Phenotype: resistance to chemicals: normal (miltefosine)
Species: Candida albicans SC5314
Database: Candida Genome Database phenotype annotations
Parent terms: is a resistance to chemicals: normal

Genes whose perturbation gives this phenotype (2):
- TAC1 (Tac1p): null, homozygous diploid, classical genetics PMID:38860767
- CDR1 (ATP-binding cassette multidrug transporter): null, homozygous diploid, classical genetics PMID:38860767
